mitotic pre-replicative complex assembly
Schizosaccharomyces pombe, Gene Ontology annotations

Any pre-replicative complex assembly involved in mitotic cell cycle DNA replication.

Identifier: GO:1902985
Synonyms: nuclear pre-replicative complex assembly involved in mitotic cell cycle; pre-replicative complex assembly involved in mitotic cell cycle DNA replication
Parent terms: is a pre-replicative complex assembly involved in nuclear cell cycle DNA replication; is a mitotic cell cycle process; part of mitotic DNA replication
Aspect: biological process
Evidence codes: IMP mutant phenotype; ISO sequence orthology

Genes annotated directly (3):
- cdc18 (MCM loader): involved in, ISO
- cdt1 (DNA replication licensing factor Cdt1): involved in, ISO
- sap1 (switch-activating protein Sap1): involved in, IMP PMID:28223353
